Disease: Q fever
Species: Danio rerio
Database: Alliance of Genome Resources disease annotations
Description: A primary bacterial infectious disease that is a zoonotic infectious disease affecting multiple organs, has material basis in Coxiella burnetii, which is transmitted by inhalation of air contaminated by barnyard dust containing dried placental material, birth fluids, or excreta of infected herd animals, transmitted by ingestion of contaminated milk, transmitted by tick bites and transmitted by contact with infected person. The infection has symptom fever, has symptom headache, has symptom cough, has symptom pleuritic chest pain, has symptom myalgia and has symptom arthralgia.
Identifier: DOID:11100
Synonyms: Acute Q Fever; Acute Q Fevers; Chronic Q Fever; Chronic Q Fevers; Coxiella burnetii Fever; Coxiella burnetii Fevers
Parent terms: is a primary bacterial infectious disease; is a Gram-Negative Bacterial Infections
Evidence codes: IEA electronic annotation

Associated genes (1):
- ada (adenosine deaminase): marker via orthology, IEA based on ADA (Hsa)
